Gene-disease associations from all sources, text mining included, DisGeNET
Organism: Homo sapiens
Each line gives the genes, then the name.

DRD4, S100B -> Attention Deficit and Disruptive Behavior Disorders
SLC6A3, ADRA2A, ADRA2C, DRD4, ADGRL3 -> Attention deficit hyperactivity disorder, combined type
LYST -> Attenuated Chédiak-Higashi syndrome
TERC, TERT -> Atypical Adenomatous Lung Hyperplasia
MYC, BCL2 -> Atypical Burkitt's lymphoma
ARID1A, ESR2, SKP2 -> Atypical Endometriosis
IFNGR1 -> Atypical Mycobacteriosis, Familial
CYBB -> Atypical Mycobacteriosis, Familial, X-Linked 2
AMACR, AR, MMP2 -> Atypical Small Acinar Proliferation of the Prostate Gland
LMNA, WRN, BLM, POLD1 -> Atypical Werner syndrome
CDC73, MSH6, MKI67, GCM2, MIB1 -> Atypical adenoma
LDLR -> Atypical angina
ARSD, OXTR, NLGN4X -> Atypical autism
GRIN2A, ECT -> Atypical benign partial epilepsy
F5, SMUG1 -> Atypical chest pain
SOX2 -> Atypical choroid plexus papilloma
CFTR -> Atypical cystic fibrosis
CCND1 -> Atypical follicular adenoma
PAH -> Atypical hyperphenylalaninemia
CAMKMT, PPM1B, SLC3A1, PREPL -> Atypical hypotonia cystinuria syndrome
PODXL, SYNJ1, DNAJC6, ATP13A2 -> Atypical juvenile parkinsonism
BCL10 -> Atypical lymphoproliferative disorder
BRCA1, BRCA2, TP53 -> Atypical medullary carcinoma
CDKN2A -> Atypical neurofibroma
CDK4 -> Atypical nevi in non-sun exposed areas
ATP7B -> Atypical or prolonged hepatitis
SARS1, SARS2, MBL2 -> Atypical pneumonia
HLA-DRB1 -> Atypical psychosis
ATRX, DAXX, SDHD -> Atypical pulmonary carcinoid tumor
PRNP, BPIFA4P -> Atypical scrapie
SMUG1 -> Atypical subacute thyroiditis
ACTG1 -> Audiogram shows sloping configuration
CHRNA7, VSX1 -> Auditory Inattention
OTOF -> Auditory Neuropathy, Nonsyndromic Recessive
CHRNA7, VSX1, COA7, ABR, CHRNA4 -> Auditory Perceptual Disorders
HTR2A, HTR2C -> Auditory and visual hallucinations
GLI3 -> Auricular tag
CACNA1D, KCNJ5, LMNA, SCN10A -> Auriculo-Ventricular Dissociation
GNAI3, PLCB4, EDN1, OTX2 -> Auriculo-condylar syndrome
GNAI3, EDN1, PLCB4, MEF2C -> Auriculocondylar syndrome 1
